# metanephros (part 11 of 13)

Organism: Mus musculus
Source: Alliance of Genome Resources curated wild-type expression
Aspect: anatomical structure
Further genes annotated only to more specific terms: 915

Genes expressed here, continued:
- Rspry1: (TS26, immunohistochemistry) PMID:26365341; (TS22, RT-PCR) PMID:26365341
- Rtbdn: (TS26, RNA in situ)
- Rtkn2: (TS28, RT-PCR) PMID:11740862
- Rtl1: (TS28, RT-PCR) PMID:15716091; (TS22, RT-PCR) PMID:15716091; 1 more
- Rtl3: (TS22, RT-PCR) PMID:15716091; (TS28, RT-PCR) PMID:15716091
- Rtl4: (TS22, RT-PCR) PMID:15716091; (TS28, RT-PCR) PMID:26402067; 1 more
- Rtl5: (TS28, RT-PCR) PMID:15716091; (TS22, RT-PCR) PMID:15716091
- Rtl6: (TS22, RT-PCR) PMID:15716091; (TS28, RT-PCR) PMID:36162816; 3 more
- Rtl8a: (TS23, RNA in situ) PMID:21267068
- Rtl8b: (TS23, RNA in situ) PMID:21267068
- Rtl9: (TS28, RT-PCR) PMID:15716091
- Rtn1: (TS28, knock-in reporter) PMID:24194600
- Rtn3: (TS28, western) PMID:11990451; (TS28, RNase protection) PMID:11990451; 1 more
- Rtn4ip1: (TS28, knock-in reporter) PMID:24194600
- Rtn4r: (TS28, RT-PCR) PMID:14614146
- Rtraf: (TS28, knock-in reporter) PMID:24194600
- Rufy1: (TS27, western) PMID:24720729
- Rufy2: (TS27, western) PMID:24720729
- Rufy3: (TS28, knock-in reporter) PMID:24194600; (TS21, RNA in situ)
- Rufy4: (TS27, western) PMID:24720729
- Runx1: (TS28, northern) PMID:10903914
- Runx2: (TS28, northern) PMID:20025746
- Runx3: (TS28, nuclease S1) PMID:11483356
- Rwdd2b: (TS28, RT-PCR) PMID:10729227; (TS28, RT-PCR) PMID:12466854
- Rxfp1: (TS27, RT-PCR) PMID:19416211; (TS24, RT-PCR) PMID:19416211; 4 more
- Rxfp2: (TS27, RT-PCR) PMID:19416211; (TS24, RT-PCR) PMID:19416211; 4 more
- Rxfp4: (TS28, knock-in reporter) PMID:24194600
- Rxrb: (TS28, RT-PCR) PMID:15112104
- Rxrg (retinoid X receptor gamma): (TS22, RNA in situ) PMID:14681479
- Rybp: (TS28, northern) PMID:26110923
- Ryk (receptor-like tyrosine kinase): (TS28, RT-PCR); (TS22, RNA in situ) PMID:14681479; 2 more
- Ryr2: (TS28, knock-in reporter) PMID:24194600
- Ryr3: (TS28, RT-PCR) PMID:8898078
- S100a1: (TS28, western) PMID:24239551; (TS21, RNA in situ) PMID:41155247; 1 more
- S100a10: (TS22, RNA in situ) PMID:14681479; (TS26, RNA in situ); 2 more
- S100a11: (TS28, northern) PMID:10497345
- S100a16: (TS23, RNA in situ) PMID:21267068; (TS23, RNA in situ) PMID:28705898
- S100a4: (TS28, immunohistochemistry) PMID:7615639; (TS28, northern) PMID:7615639
- S100a6: (TS28, knock-in reporter) PMID:24194600
- S100b: (TS28, RT-PCR) PMID:12466854
- S100g: (TS22, immunohistochemistry) PMID:1286620; (TS28, RNA in situ); 7 more
- S1pr1: (TS28, northern) PMID:12401212; (TS28, northern) PMID:9931453; 4 more
- S1pr2: (TS28, northern) PMID:11443127; (TS28, northern) PMID:9931453; 2 more
- S1pr3: (TS21, RNA in situ); (TS22, RNA in situ) PMID:11443127; 5 more
- S1pr4: (TS28, RT-PCR)
- Sac3d1: (TS28, northern) PMID:18838617
- Sacm1l: (TS28, knock-in reporter) PMID:24194600
- Sae1: (TS20, RNA in situ)
- Sall1: (TS28, RT-PCR) PMID:19476507; (TS28, RT-PCR) PMID:38692273; 11 more
- Sall2 (spalt like transcription factor 2): (TS28, northern) PMID:18818376; (TS28, northern) PMID:10602995
- Sall3: (TS18, RNA in situ) PMID:8798152
- Samd7: (TS24, RNA in situ) PMID:15226823
- Samd9l: (TS28, RT-PCR) PMID:21412262; (TS27, RT-PCR) PMID:21412262; 2 more
- Sapcd2: (TS20, RNA in situ) PMID:15567712
- Sars1: (TS28, knock-in reporter) PMID:24194600
- Sars2: (TS22, RNA in situ) PMID:14681479
- Sart1: (TS28, knock-in reporter) PMID:24194600
- Sart3: (TS28, northern) PMID:10761712
- Sat1: (TS23, RNA in situ) PMID:21267068; (TS22, RNA in situ) PMID:14681479
- Satb1: (TS22, RNA in situ) PMID:14681479; (TS28, knock-in reporter) PMID:24194600
- Sav1: (TS28, northern) PMID:11027580
- Sbds: (TS28, western) PMID:16914746; (TS28, northern) PMID:16914746
- Sbf2: (TS28, northern) PMID:16750429
- Sbk1: (TS28, knock-in reporter) PMID:24194600; (TS22, RNA in situ) PMID:14681479
- Sbno1: (TS28, knock-in reporter) PMID:24194600; (TS28, RT-PCR) PMID:17045962
- Scaf4: (TS22, RNA in situ) PMID:12466854; (TS22, RNA in situ) PMID:14681479; 1 more
- Scamp5: (TS28, knock-in reporter) PMID:24194600
- Scara5: (TS28, western) PMID:23499552; (TS28, northern) PMID:23499552; 2 more
- Scarb1: (TS28, knock-in reporter) PMID:24194600; (TS28, RT-PCR) PMID:15265030
- Scarf2 (scavenger receptor class F, member 2): (TS28, knock-in reporter) PMID:24194600
- Scart2: (TS28, knock-in reporter) PMID:24194600
- Scd2 (stearoyl-Coenzyme A desaturase 2): (TS22, RNA in situ) PMID:14681479; (TS20, RT-PCR) PMID:19998061; 1 more
- Scd3: (TS23, RNA in situ) PMID:21267068
- Scg2: (TS28, knock-in reporter) PMID:24194600; (TS28, RT-PCR)
- Scg3: (TS23, RNA in situ) PMID:21267068
- Scgn: (TS21, immunohistochemistry) PMID:20529129; (TS28, RT-PCR) PMID:24506885
- Schip1: (TS23, RNA in situ) PMID:21267068
- Scin: (TS25, western) PMID:9819354; (TS28, western) PMID:9819354; 1 more
- Scmh1 (Scm polycomb group homolog 1): (TS28, northern) PMID:10653359
- Scn11a: (TS28, RT-PCR)
- Scn8a: (TS28, RT-PCR) PMID:9295353
- Scnn1a (sodium channel, nonvoltage-gated 1 alpha): (TS24, RNase protection) PMID:12176733; (TS24, RT-PCR) PMID:19367412; 14 more
- Scnn1b: (TS26, RNase protection) PMID:12176733; (TS23, RNA in situ); 7 more
- Scnn1g: (TS25, RNase protection) PMID:12176733; (TS24, RNase protection) PMID:12176733; 4 more
- Sco1: (TS28, immunohistochemistry) PMID:20864674; (TS28, northern) PMID:20864674
- Sco2 (SCO2 cytochrome c oxidase assembly protein): (TS28, northern) PMID:20864674; (TS28, immunohistochemistry) PMID:20864674
- Scpep1: (TS28, western) PMID:16461364; (TS23, immunohistochemistry) PMID:16461364
- Scrib: (TS21, RNA in situ) PMID:12499390
- Sct: (TS22, immunohistochemistry) PMID:15661652; (TS22, RNA in situ) PMID:15661652
- Scx: (TS26, RNA in situ) PMID:17497702; (TS21, RT-PCR) PMID:16971476
- Sdc4: (TS28, knock-in reporter) PMID:24194600
- Sdf4: (TS28, RT-PCR)
- Sdha (succinate dehydrogenase complex, subunit A, flavoprotein (Fp)): (TS28, knock-in reporter) PMID:24194600; (TS22, RNA in situ) PMID:17626619; 1 more
- Sdhaf1: (TS28, knock-in reporter) PMID:24194600
- Sdhb: (TS28, knock-in reporter) PMID:24194600; (TS22, RNA in situ) PMID:14681479; 1 more
- Sdhc: (TS22, RNA in situ) PMID:14681479; (TS22, RNA in situ) PMID:17626619; 1 more
- Sdhd: (TS28, RT-PCR) PMID:15939374; (TS26, RNA in situ); 2 more
- Sdk1: (TS28, northern) PMID:15213259; (TS24, northern) PMID:15213259; 7 more
- Sdk2: (TS28, northern) PMID:15213259; (TS25, northern) PMID:15213259; 7 more
- Sdr9c7: (TS28, northern) PMID:12234675
- Sds: (TS28, RT-PCR) PMID:15757516
- Sdsl: (TS28, RT-PCR) PMID:15757516
- Sebox: (TS28, RT-PCR) PMID:18753614; (TS28, RT-PCR) PMID:22805237
- Sec11a: (TS22, RNA in situ) PMID:14681479
- Sec63: (TS28, knock-in reporter) PMID:24194600
- Sel1l: (TS28, northern) PMID:9858735; (TS21, RNA in situ)
- Selenbp1: (TS28, knock-in reporter) PMID:24194600
- Selenoh: (TS28, northern) PMID:17337453
- Selenon: (TS26, western) PMID:19698141; (TS27, western) PMID:19698141; 6 more
- Selenop: (TS28, northern) PMID:15831471; (TS21, RNA in situ)
- Sem1: (TS22, RNA in situ) PMID:14681479; (TS28, RT-PCR)
- Sema3a: (TS22, RNA in situ) PMID:14681479; (TS28, RT-PCR) PMID:25839327; 1 more
- Sema3c: (TS22, RNA in situ) PMID:14681479; (TS28, RT-PCR) PMID:25839327; 1 more
- Sema3d: (TS28, RT-PCR) PMID:25839327
- Sema3e: (TS28, RT-PCR) PMID:25839327
- Sema3f: (TS25, RNA in situ) PMID:9875739; (TS28, northern) PMID:9875739; 1 more
- Sema4c: (TS27, RNA in situ) PMID:7656991; (TS27, northern) PMID:7656991; 1 more
- Sema4d: (TS28, RNase protection) PMID:8969198; (TS22, RNA in situ) PMID:8969198; 2 more
- Sema4g: (TS20, RNA in situ) PMID:10495281; (TS28, northern) PMID:10495281
- Sema5a: (TS21, RNA in situ); (TS28, northern) PMID:8817451; 5 more
- Sema6a: (TS28, knock-in reporter) PMID:24194600; (TS23, RNA in situ) PMID:21267068; 1 more
- Sema6b: (TS28, northern) PMID:9361278
- Sema6c: (TS28, knock-in reporter); (TS28, RT-PCR)
- Sema6d: (TS28, RT-PCR) PMID:14715272; (TS28, northern) PMID:14715272
- Sema7a: (TS22, RNA in situ) PMID:14681479
- Sephs2: (TS28, northern) PMID:8986768; (TS22, RNA in situ) PMID:14681479
- Sepsecs: (TS22, RNA in situ) PMID:14681479
- Septin5: (TS28, RT-PCR) PMID:14614146; (TS28, knock-in reporter) PMID:24194600; 1 more
- Septin6: (TS28, knock-in reporter) PMID:24194600
- Septin7: (TS22, RNA in situ) PMID:14681479
- Septin9: (TS28, northern) PMID:12039034; (TS28, northern) PMID:10666245
- Serf2: (TS28, knock-in reporter) PMID:24194600; (TS28, RT-PCR) PMID:37130781
- Serpina10: (TS23, RNA in situ)
- Serpina1c: (TS28, RNA in situ); (TS26, RNA in situ)
- Serpinb2: (TS28, knock-in reporter) PMID:24194600; (TS28, RT-PCR) PMID:8902998
- Serpinb5: (TS28, knock-in reporter) PMID:24194600
- Serpinb6a: (TS23, RT-PCR) PMID:7608171; (TS23, RNA in situ) PMID:9174240; 1 more
- Serpinb9: (TS28, northern) PMID:9182575
- Serpine2: (TS28, western) PMID:8306878; (TS24, RNA in situ) PMID:8306878; 3 more
- Serpinf1: (TS22, RNA in situ) PMID:14681479
- Serpinf2: (TS26, RNA in situ) PMID:32179912
- Serping1: (TS21, RNA in situ)
- Sesn1: (TS28, knock-in reporter) PMID:24194600
- Set: (TS28, northern) PMID:1630450
- Setd4: (TS28, RT-PCR) PMID:12466854; (TS22, RNA in situ) PMID:12466854
- Setd5: (TS22, RNA in situ) PMID:14681479; (TS28, RT-PCR) PMID:24562769
- Setd6: (TS28, knock-in reporter) PMID:24194600
- Setmar: (TS22, RNA in situ) PMID:14681479
- Sez6: (TS28, RT-PCR) PMID:9073173
- Sf3a2: (TS28, RNase protection) PMID:8541848
- Sf3a3: (TS23, RT-PCR) PMID:21283520; (TS28, RT-PCR) PMID:21283520
- Sf3b1: (TS28, northern) PMID:11252167
- Sf3b4: (TS28, northern) PMID:9097020
- Sfi1: (TS26, RNA in situ)
- Sfmbt1: (TS26, northern) PMID:10806358; (TS28, northern) PMID:10806358
- Sfmbt2: (TS28, RT-PCR) PMID:17302988
- Sfn: (TS22, RNA in situ) PMID:14681479; (TS28, RT-PCR) PMID:21574244
- Sfrp1: (TS28, RT-PCR) PMID:18371946; (TS28, northern) PMID:18498122; 3 more
- Sfrp2: (TS22, RNA in situ) PMID:9853965; (TS22, RNA in situ) PMID:14681479; 7 more
- Sfrp4: (TS28, northern) PMID:17943183; (TS22, RNA in situ) PMID:9739103; 1 more
- Sfxn1 (sideroflexin 1): (TS28, knock-in reporter) PMID:24194600
- Sfxn4: (TS28, knock-in reporter) PMID:24194600
- Sfxn5: (TS28, knock-in reporter) PMID:24194600
- Sgcb: (TS20, RNA in situ)
- Sgce (sarcoglycan, epsilon): (TS21, RT-PCR) PMID:10757814; (TS28, RT-PCR) PMID:10757814; 1 more
- Sgcg: (TS23, RNA in situ)
- Sgip1: (TS23, RNA in situ)
- Sgk1: (TS24, RNA in situ) PMID:11335130
- Sgk3: (TS21, RT-PCR) PMID:24852369; (TS22, RNA in situ) PMID:14681479
- Sgms2: (TS28, RT-PCR) PMID:31202927
- Sgo1: (TS22, RNA in situ) PMID:14681479
- Sgpl1: (TS28, knock-in reporter) PMID:24194600; (TS23, RNA in situ) PMID:21267068
- Sgpp1: (TS22, RNA in situ) PMID:14681479
- Sgsm1 (small G protein signaling modulator 1): (TS28, RT-PCR) PMID:18784308
- Sgsm2: (TS28, northern) PMID:17509819
- Sgsm3: (TS28, northern) PMID:17509819
- Sgta: (TS28, knock-in reporter) PMID:24194600
- Sh3bgr: (TS28, RT-PCR) PMID:12466854; (TS22, RNA in situ) PMID:14681479
- Sh3bgrl: (TS20, RNA in situ)
- Sh3d19: (TS23, RNA in situ) PMID:21267068
- Sh3gl1 (SH3-domain GRB2-like 1): (TS28, northern) PMID:10816441
- Sh3gl2: (TS28, northern) PMID:10816441; (TS20, RNA in situ) PMID:10816441; 1 more
- Sh3gl3: (TS22, RNA in situ) PMID:10816441; (TS20, RNA in situ) PMID:10816441
- Sh3pxd2a: (TS28, northern) PMID:9687503
- Sh3rf3: (TS23, RNA in situ) PMID:21267068
- Sh3tc2: (TS28, knock-in reporter) PMID:24194600
- Sharpin: (TS21, RT-PCR) PMID:20956555
- Shc3: (TS28, RT-PCR)
- Shc4: (TS24, RNA in situ) PMID:22948967; (TS22, immunohistochemistry) PMID:21117147; 2 more
- Shf: (TS28, knock-in reporter) PMID:24194600
- Shh: (TS19, RNA in situ) PMID:12399320; (TS26, RT-PCR) PMID:20843830; 10 more
- Shisa3: (TS20, RNA in situ) PMID:17481602; (TS23, RNA in situ) PMID:21267068
- Shisa4: (TS28, knock-in reporter) PMID:24194600
- Shmt1: (TS28, knock-in reporter) PMID:24194600
- Shox2: (TS21, RNA in situ); (TS28, northern) PMID:8855241
- Shroom4: (TS28, RT-PCR) PMID:16249884
- Siae: (TS28, northern) PMID:8662838
- Siah1a: (TS28, northern) PMID:8404535
- Siah1b: (TS22, RNA in situ) PMID:14681479
- Siah2: (TS28, northern) PMID:8404535
- Sigirr: (TS23, RNA in situ)
- Siglece: (TS28, northern) PMID:11171044
- Sigmar1: (TS28, northern) PMID:14622179
- Sik1: (TS28, knock-in reporter) PMID:24194600; (TS22, RNA in situ) PMID:14681479; 1 more
- Sim1: (TS20, RNA in situ) PMID:16545622; (TS28, northern) PMID:8927054; 1 more
- Sim2: (TS28, RT-PCR) PMID:8661115; (TS20, RT-PCR) PMID:19998061; 6 more
- Sin3a: (TS19, RNA in situ) PMID:10734093
- Sipa1: (TS28, northern) PMID:7799964
- Sipa1l1: (TS28, knock-in reporter) PMID:24194600
- Sirpa: (TS28, western) PMID:11832424; (TS27, western) PMID:11832424; 2 more
- Sirt1: (TS28, northern) PMID:12482959; (TS28, immunohistochemistry) PMID:21054562; 5 more
- Sirt2: (TS28, western) PMID:21791548
- Sirt3: (TS26, RNA in situ) PMID:34880332; (TS26, western) PMID:34880332; 8 more
- Sirt4: (TS28, knock-in reporter) PMID:24194600
- Sirt6: (TS28, western) PMID:15795229; (TS28, northern) PMID:15795229
- Sirt7: (TS28, western) PMID:16618798; (TS28, northern) PMID:16618798
- Six1: (TS26, RT-PCR) PMID:20843830
- Six2: (TS26, RT-PCR) PMID:27509493; (TS26, RT-PCR) PMID:20843830; 23 more
- Six3: (TS28, RT-PCR) PMID:15703187
- Six3os1: (TS28, RT-PCR) PMID:15703187
- Six5: (TS28, RT-PCR) PMID:9158137; (TS20, RT-PCR) PMID:9158137
- Six6: (TS28, RT-PCR) PMID:15703187
- Ska1: (TS21, RNA in situ)
- Ska2: (TS28, knock-in reporter) PMID:24194600; (TS23, RNA in situ) PMID:21267068
- Ski: (TS24, western) PMID:23537899; (TS22, RT-PCR) PMID:23537899; 2 more
- Skil: (TS28, RNase protection) PMID:8834472; (TS28, RT-PCR) PMID:22767605
- Skint10: (TS28, RT-PCR) PMID:18408721
- Skint11: (TS28, RT-PCR) PMID:18408721
- Skint2 (selection and upkeep of intraepithelial T cells 2): (TS28, RT-PCR) PMID:18408721
- Skint3: (TS28, RT-PCR) PMID:18408721
- Skint4: (TS28, RT-PCR) PMID:18408721
- Skint5: (TS28, RT-PCR) PMID:18408721
- Skint6: (TS28, RT-PCR) PMID:18408721
- Skint7: (TS28, RT-PCR) PMID:18408721
- Skint8: (TS28, RT-PCR) PMID:18408721
- Skint9: (TS28, RT-PCR) PMID:18408721
- Sla: (TS28, northern) PMID:7543898
- Slain1: (TS28, northern) PMID:16546155; (TS28, RT-PCR) PMID:20563991; 1 more
- Slbp (stem-loop binding protein): (TS28, RT-PCR) PMID:26159997
- Slc10a2: (TS28, knock-in reporter) PMID:24194600
- Slc10a6: (TS26, RNA in situ)
- Slc12a1: (TS26, RNA in situ); (TS24, RNA in situ) PMID:7573490; 11 more
- Slc12a2: (TS27, northern) PMID:16814616; (TS22, northern) PMID:16814616; 8 more
- Slc12a3: (TS26, RNA in situ); (TS28, western) PMID:21907141; 3 more
- Slc12a4: (TS28, RT-PCR) PMID:15537664
- Slc12a8: (TS26, RNA in situ); (TS28, RNA in situ)
- Slc13a1: (TS28, RT-PCR) PMID:31202927; (TS26, RNA in situ); 2 more
- Slc13a3: (TS28, RNA in situ); (TS26, RNA in situ); 2 more
- Slc14a1: (TS26, RNA in situ); (TS28, RNA in situ)
- Slc14a2: (TS26, RNA in situ); (TS28, RNA in situ)
- Slc16a1: (TS22, RNA in situ) PMID:14681479
- Slc16a10: (TS28, RNA in situ)
- Slc16a12: (TS26, RNA in situ); (TS23, RNA in situ) PMID:21267068
- Slc16a2: (TS28, western) PMID:21264952; (TS28, northern) PMID:9545634
- Slc16a3: (TS28, knock-in reporter) PMID:24194600; (TS28, RT-PCR) PMID:31202927
- Slc16a6: (TS22, RNA in situ) PMID:14681479
- Slc16a7: (TS28, RNA in situ); (TS26, RNA in situ)
- Slc17a3: (TS26, RNA in situ); (TS28, RNA in situ); 2 more
- Slc17a4: (TS22, RNA in situ) PMID:14681479; (TS28, RT-PCR) PMID:24506885
- Slc17a5: (TS28, western) PMID:16023578; (TS23, immunohistochemistry) PMID:16023578; 1 more
- Slc18a1: (TS28, RNA in situ); (TS26, RNA in situ); 3 more
- Slc19a1: (TS28, RT-PCR) PMID:23904512; (TS28, RT-PCR) PMID:12466854; 4 more
- Slc19a2: (TS28, RT-PCR) PMID:12031504
- Slc1a1 (solute carrier family 1 (neuronal/epithelial high affinity glutamate transporter, system Xag), member 1): (TS28, RNA in situ); (TS28, RT-PCR); 2 more
- Slc1a2: (TS28, RT-PCR)
- Slc1a3: (TS28, knock-in reporter) PMID:24194600; (TS28, RT-PCR) PMID:8601800
- Slc1a4: (TS28, RT-PCR) PMID:15631009
- Slc1a5 (solute carrier family 1 (neutral amino acid transporter), member 5): (TS22, RNA in situ) PMID:14681479
- Slc20a1: (TS23, RNA in situ) PMID:21267068; (TS22, RNA in situ) PMID:14681479
- Slc20a2: (TS28, knock-in reporter) PMID:24194600
- Slc22a1: (TS28, northern) PMID:9268631; (TS28, northern) PMID:8854860; 3 more
- Slc22a12: (TS26, RNA in situ); (TS28, RT-PCR) PMID:15369770; 2 more
- Slc22a13: (TS28, RNA in situ); (TS26, RNA in situ); 1 more
- Slc22a17: (TS22, RNA in situ) PMID:14681479
- Slc22a19: (TS28, RT-PCR) PMID:15369770; (TS26, RNA in situ); 1 more
- Slc22a2: (TS26, RNA in situ); (TS28, RT-PCR) PMID:10051314; 4 more
- Slc22a21: (TS28, RT-PCR) PMID:11010964; (TS28, RT-PCR) PMID:15369770; 1 more
- Slc22a22 (solute carrier family 22 (organic cation transporter), member 22): (TS28, RT-PCR) PMID:20448048; (TS28, northern) PMID:20448048
- Slc22a26: (TS28, RT-PCR) PMID:19417012
- Slc22a27: (TS28, RT-PCR) PMID:19417012
- Slc22a28: (TS28, RT-PCR) PMID:19417012
- Slc22a29: (TS28, RT-PCR) PMID:19417012
- Slc22a3: (TS28, RT-PCR) PMID:15369770; (TS28, northern) PMID:9933568
- Slc22a30: (TS28, RT-PCR) PMID:19417012
- Slc22a4: (TS28, RT-PCR) PMID:15369770; (TS28, RT-PCR) PMID:11010964; 1 more
- Slc22a5 (solute carrier family 22 (organic cation transporter), member 5): (TS28, RNA in situ); (TS28, western) PMID:11010964; 2 more
- Slc22a6: (TS23, RT-PCR) PMID:33737325; (TS23, RT-PCR) PMID:19367412; 13 more
- Slc22a7: (TS28, RT-PCR) PMID:15369770; (TS26, RNA in situ)
- Slc22a8: (TS28, RT-PCR) PMID:15369770; (TS28, RT-PCR) PMID:19417012; 2 more
- Slc23a1: (TS23, RT-PCR) PMID:22990596; (TS25, RT-PCR) PMID:22990596; 6 more
- Slc23a2: (TS28, RT-PCR) PMID:22990596; (TS26, RT-PCR) PMID:22990596; 3 more
- Slc23a3: (TS28, RT-PCR)
- Slc24a5: (TS28, knock-in reporter) PMID:24194600
- Slc25a1 (solute carrier family 25 (mitochondrial carrier, citrate transporter), member 1): (TS28, RT-PCR) PMID:14614146; (TS28, western) PMID:31959914
- Slc25a13: (TS28, northern) PMID:10610724; (TS21, RNA in situ) PMID:10610724; 1 more
- Slc25a15: (TS23, RNA in situ) PMID:21267068
- Slc25a21: (TS28, RT-PCR) PMID:19825180
- Slc25a24: (TS28, knock-in reporter) PMID:24194600
- Slc25a25: (TS28, knock-in reporter) PMID:24194600
- Slc25a28: (TS28, northern) PMID:16511496
- Slc25a3: (TS28, RNA in situ); (TS22, RNA in situ) PMID:14681479; 4 more
- Slc25a30: (TS28, RNA in situ); (TS26, RNA in situ)
- Slc25a35: (TS28, knock-in reporter) PMID:24194600
- Slc25a37: (TS28, northern) PMID:16511496
- Slc25a39: (TS23, RNA in situ) PMID:21267068
- Slc25a4: (TS28, northern) PMID:27048932; (TS28, northern) PMID:9207786; 2 more
- Slc25a44: (TS28, RNA in situ)
- Slc25a45: (TS22, RNA in situ) PMID:14681479
- Slc25a47: (TS28, knock-in reporter) PMID:24194600
- Slc25a5: (TS26, RNA in situ); (TS28, northern) PMID:27048932; 4 more
- Slc26a1: (TS22, RNA in situ) PMID:14681479
- Slc26a2: (TS28, RT-PCR)
- Slc26a4: (TS28, RT-PCR) PMID:16177003; (TS23, RT-PCR) PMID:16177003; 9 more
- Slc26a7: (TS22, RNA in situ) PMID:14681479; (TS23, RNA in situ) PMID:21267068
- Slc27a1: (TS28, northern) PMID:9671728
- Slc27a2: (TS28, RT-PCR) PMID:9559670; (TS28, RNA in situ); 5 more
- Slc27a4: (TS28, northern) PMID:9671728
- Slc27a6: (TS23, RNA in situ) PMID:28705898; (TS22, RNA in situ) PMID:14681479
- Slc29a1: (TS28, RT-PCR) PMID:11027664; (TS28, northern) PMID:11027664
- Slc2a1: (TS28, RT-PCR) PMID:21574244; (TS28, RT-PCR); 2 more
- Slc2a2 (solute carrier family 2 (facilitated glucose transporter), member 2): (TS28, western) PMID:26572137; (TS28, knock-in reporter) PMID:24194600; 2 more
- Slc2a3: (TS28, RT-PCR); (TS21, RNA in situ)
- Slc2a4: (TS28, western) PMID:26572137; (TS28, RT-PCR); 1 more
- Slc2a5: (TS26, RNA in situ)
- Slc2a8: (TS28, northern) PMID:10860996
- Slc2a9: (TS28, RNA in situ); (TS28, northern) PMID:14657010; 1 more
- Slc30a3: (TS23, RNA in situ) PMID:21267068
- Slc31a1 (solute carrier family 31, member 1): (TS26, RNA in situ) PMID:11391004
- Slc31a2: (TS22, RNA in situ) PMID:14681479; (TS26, RNA in situ)
- Slc32a1: (TS22, RNA in situ) PMID:14681479; (TS22, RNA in situ) PMID:22432025; 5 more
- Slc33a1: (TS28, RNA in situ); (TS28, northern) PMID:10570973; 1 more
- Slc34a1: (TS28, western) PMID:12674325; (TS27, western) PMID:12674325; 25 more
- Slc34a2: (TS28, RT-PCR) PMID:19233126
- Slc34a3: (TS28, RT-PCR) PMID:19233126
- Slc35a1: (TS28, northern) PMID:10578063
- Slc35a2: (TS28, northern) PMID:10578063
- Slc35a3: (TS28, RNA in situ); (TS26, RNA in situ)
- Slc35b1: (TS26, RNA in situ); (TS28, RNA in situ)
- Slc35b4: (TS22, RNA in situ) PMID:14681479; (TS28, knock-in reporter) PMID:24194600
- Slc35d1: (TS28, knock-in reporter) PMID:24194600
- Slc35e2: (TS28, knock-in reporter) PMID:24194600
- Slc35f2: (TS23, RNA in situ) PMID:21267068; (TS22, RNA in situ) PMID:14681479
- Slc35g1: (TS28, knock-in reporter) PMID:24194600
- Slc35h1: (TS28, knock-in reporter) PMID:24194600
- Slc36a2: (TS28, RT-PCR) PMID:31202927
- Slc37a4: (TS28, northern) PMID:9822626; (TS22, RNA in situ) PMID:14681479; 3 more
- Slc38a1: (TS23, RNA in situ) PMID:21267068
- Slc38a10: (TS22, RNA in situ) PMID:14681479
- Slc38a12: (TS28, knock-in reporter) PMID:24194600
- Slc38a2: (TS28, RT-PCR) PMID:31570606; (TS23, RNA in situ) PMID:21267068
- Slc38a3: (TS26, RNA in situ)
- Slc38a4: (TS23, RT-PCR) PMID:11820791
- Slc38a5: (TS26, RNA in situ)
- Slc39a1: (TS28, RT-PCR) PMID:14525987; (TS28, northern) PMID:16652366; 3 more
- Slc39a10: (TS23, RNA in situ) PMID:21267068
- Slc39a14: (TS28, northern) PMID:16652366
- Slc39a2: (TS28, RT-PCR) PMID:14525987
- Slc39a3: (TS28, northern) PMID:16652366; (TS28, northern) PMID:14525987
- Slc39a4: (TS28, northern) PMID:16652366
- Slc39a5: (TS28, northern) PMID:16652366; (TS28, knock-in reporter) PMID:24194600
- Slc39a7: (TS28, northern) PMID:16652366; (TS28, RT-PCR) PMID:15112104; 1 more
- Slc39a8: (TS28, northern) PMID:16652366; (TS28, knock-in reporter) PMID:24194600; 3 more
- Slc3a1: (TS27, RT-PCR) PMID:33737325; (TS22, RNA in situ) PMID:14681479; 8 more
- Slc3a2: (TS28, western) PMID:21711689; (TS28, northern) PMID:21711689
- Slc40a1: (TS23, RNA in situ) PMID:21267068; (TS28, RT-PCR); 2 more
- Slc41a1: (TS28, RT-PCR) PMID:33859252; (TS28, knock-in reporter) PMID:24194600
- Slc41a2: (TS26, RNA in situ)
- Slc43a2: (TS23, RNA in situ) PMID:21267068; (TS26, RNA in situ)
- Slc43a3: (TS28, northern) PMID:11704567; (TS28, knock-in reporter) PMID:24194600
- Slc45a3: (TS28, knock-in reporter) PMID:24194600; (TS22, RNA in situ) PMID:14681479
- Slc46a1 (solute carrier family 46, member 1): (TS28, RT-PCR) PMID:23904512; (TS28, knock-in reporter) PMID:24194600
- Slc46a3: (TS28, knock-in reporter) PMID:24194600
- Slc47a1: (TS28, knock-in reporter) PMID:24194600; (TS28, RT-PCR) PMID:11161784; 3 more
- Slc4a1: (TS26, RNA in situ)
- Slc4a11: (TS26, RNA in situ); (TS28, RNA in situ)
- Slc4a4: (TS28, RNA in situ); (TS26, RNA in situ)
- Slc4a7: (TS28, western) PMID:31001720
- Slc4a8: (TS22, RNA in situ) PMID:14681479
- Slc50a1: (TS28, knock-in reporter) PMID:24194600
- Slc52a3: (TS23, RNA in situ); (TS28, RT-PCR) PMID:26976849; 1 more
- Slc5a1: (TS27, northern) PMID:10997927; (TS21, immunohistochemistry) PMID:10997927; 8 more
- Slc5a2: (TS22, RNA in situ) PMID:14681479; (TS28, RNA in situ); 2 more
- Slc5a3: (TS26, RNA in situ); (TS28, RNA in situ)
- Slc60a2a (solute carrier family 60 member 2A): (TS28, RNA in situ); (TS23, RNA in situ)
- Slc61a1: (TS28, RT-PCR) PMID:27272503
- Slc67a1: (TS22, northern) PMID:9499412; (TS28, northern) PMID:9499412; 2 more
- Slc6a11: (TS28, RT-PCR)
- Slc6a12: (TS28, RT-PCR)
- Slc6a13: (TS23, RNA in situ); (TS28, RNA in situ); 3 more
- Slc6a15 (solute carrier family 6 (neurotransmitter transporter), member 15): (TS26, RNA in situ); (TS28, RNA in situ)
- Slc6a18: (TS26, RNA in situ); (TS28, RNA in situ)
- Slc6a19: (TS28, RNA in situ); (TS26, RNA in situ)
- Slc6a20a (solute carrier family 6 (neurotransmitter transporter), member 20A): (TS26, RT-PCR) PMID:15632147; (TS27, RT-PCR) PMID:15632147; 4 more
- Slc6a20b: (TS26, RNA in situ); (TS21, RNA in situ); 2 more
- Slc6a3: (TS28, knock-in reporter) PMID:24194600
- Slc6a5: (TS28, knock-in reporter) PMID:24194600; (TS23, RNA in situ) PMID:21267068
- Slc6a7: (TS28, RT-PCR) PMID:19029042
- Slc6a8: (TS22, RNA in situ) PMID:14681479
- Slc6a9: (TS28, RT-PCR); (TS28, knock-in reporter)
- Slc72a1: (TS28, northern) PMID:9299464
- Slc75a1: (TS28, knock-in reporter) PMID:24194600
- Slc7a1: (TS28, RT-PCR) PMID:9334265
- Slc7a13: (TS28, knock-in reporter) PMID:24194600; (TS26, RNA in situ); 1 more
- Slc7a14: (TS28, RT-PCR) PMID:24670872
- Slc7a2: (TS28, RT-PCR) PMID:9334265
- Slc7a3: (TS28, RT-PCR) PMID:36528691
- Slc7a6os: (TS28, RT-PCR) PMID:15537664
- Slc7a7: (TS28, knock-in reporter) PMID:24194600; (TS28, northern) PMID:9878049
- Slc7a8: (TS28, northern) PMID:10610726; (TS28, knock-in reporter) PMID:24194600; 4 more
- Slc7a9: (TS26, RNA in situ); (TS23, RNA in situ) PMID:21267068; 1 more
- Slc8a1: (TS22, RNA in situ) PMID:14681479; (TS28, RT-PCR) PMID:9530817; 7 more
- Slc8a3: (TS28, knock-in reporter) PMID:24194600
- Slc9a1: (TS28, western) PMID:12063300; (TS28, RT-PCR) PMID:9590530; 5 more
- Slc9a2 (solute carrier family 9 (sodium/hydrogen exchanger), member 2): (TS28, RT-PCR) PMID:23677982; (TS28, RT-PCR) PMID:9590530; 1 more
- Slc9a3: (TS28, RNA in situ); (TS26, RNA in situ); 2 more
- Slc9a4: (TS28, knock-in reporter) PMID:24194600; (TS28, RT-PCR) PMID:9590530; 1 more
- Slc9a6 (solute carrier family 9 (sodium/hydrogen exchanger), member 6): (TS28, knock-in reporter); (TS28, RT-PCR)
- Slc9a8: (TS28, RNA in situ)
- Slc9a9 (solute carrier family 9 (sodium/hydrogen exchanger), member 9): (TS22, RNA in situ) PMID:14681479
- Slc9d1: (TS28, knock-in reporter) PMID:24194600
- Slco1a1: (TS26, RNA in situ); (TS28, RNA in situ)
- Slco1a6: (TS28, RNA in situ); (TS26, RNA in situ)
- Slco2a1: (TS23, RNA in situ) PMID:21386911
- Slco4c1 (solute carrier organic anion transporter family, member 4C1): (TS28, RNA in situ); (TS23, RNA in situ); 3 more
- Slco5a1: (TS28, RT-PCR) PMID:19043588
- Slfn3 (schlafen 3): (TS22, RNA in situ) PMID:14681479
- Slit2: (TS26, RNA in situ); (TS22, RNA in situ) PMID:14681479; 1 more
- Slit3: (TS21, RT-PCR) PMID:16581055
- Slitrk5 (SLIT and NTRK-like family, member 5): (TS28, northern) PMID:14550773
- Slitrk6: (TS28, northern) PMID:14550773
- Slk: (TS28, western) PMID:28153048; (TS28, western) PMID:12480135; 2 more
- Slx9: (TS22, RNA in situ) PMID:12466854; (TS28, RT-PCR) PMID:12466854
- Smad1: (TS20, RNA in situ) PMID:14656760; (TS27, RT-PCR) PMID:14656760; 9 more
- Smad2: (TS20, RT-PCR) PMID:14656760; (TS27, RT-PCR) PMID:14656760; 6 more
- Smad3: (TS22, western) PMID:23537899; (TS28, RT-PCR) PMID:14656760; 9 more
- Smad4: (TS28, RT-PCR) PMID:14656760; (TS23, RNA in situ) PMID:14656760; 6 more
- Smad5: (TS26, RT-PCR) PMID:14656760; (TS22, RNA in situ) PMID:14681479; 10 more
- Smad6: (TS20, RT-PCR) PMID:14656760; (TS23, RT-PCR) PMID:14656760; 6 more
- Smad7: (TS23, RNA in situ) PMID:14656760; (TS24, western) PMID:23537899; 10 more
- Smad9: (TS20, RT-PCR) PMID:14656760; (TS23, RT-PCR) PMID:14656760; 5 more
- Smagp: (TS28, knock-in reporter) PMID:24194600; (TS28, RT-PCR) PMID:31202927
- Smap2: (TS28, RT-PCR) PMID:21574244
- Smarca2: (TS21, RT-PCR) PMID:32504627; (TS24, RT-PCR) PMID:32504627; 8 more
- Smarca4: (TS27, RT-PCR) PMID:32504627; (TS20, RT-PCR) PMID:32504627; 11 more
- Smarca5: (TS21, RNA in situ) PMID:11359880; (TS21, RNA in situ); 2 more
- Smarcad1 (SNF2 related chromatin remodeling ATPase with DExD box 1): (TS20, RNA in situ) PMID:1489724
- Smarcb1: (TS25, RT-PCR) PMID:32504627; (TS28, RT-PCR) PMID:32504627; 7 more
- Smarcc1: (TS22, RT-PCR) PMID:32504627; (TS20, RT-PCR) PMID:32504627; 7 more
- Smarcc2: (TS28, RT-PCR) PMID:32504627; (TS25, RT-PCR) PMID:32504627; 6 more
- Smarcd1 (SWI/SNF related BAF chromatin remodeling complex subunit D1): (TS24, RT-PCR) PMID:32504627; (TS25, RT-PCR) PMID:32504627; 7 more
- Smarcd2: (TS22, RT-PCR) PMID:32504627; (TS23, RT-PCR) PMID:32504627; 7 more
- Smarcd3 (SWI/SNF related BAF chromatin remodeling complex subunit D3): (TS20, RT-PCR) PMID:32504627; (TS28, RT-PCR) PMID:14701856; 8 more
- Smarce1: (TS22, RT-PCR) PMID:32504627; (TS25, RT-PCR) PMID:32504627; 6 more
- Smc1a: (TS22, RNA in situ) PMID:14681479
- Smc2: (TS28, RT-PCR); (TS22, RNA in situ) PMID:14681479
- Smc4 (structural maintenance of chromosomes 4): (TS23, RNA in situ) PMID:21267068; (TS22, RNA in situ) PMID:14681479
- Smim11: (TS28, RT-PCR) PMID:12466854; (TS22, RNA in situ) PMID:14681479; 2 more
- Smim40: (TS28, RT-PCR) PMID:15112104
- Smim8: (TS28, knock-in reporter) PMID:24194600
- Smn1: (TS24, western) PMID:16236758; (TS28, RT-PCR) PMID:9110173; 4 more
- Smoc1: (TS21, RNA in situ) PMID:19842175
- Smoc2: (TS28, knock-in reporter) PMID:24194600; (TS21, RNA in situ); 1 more
- Smpd2: (TS22, RNA in situ) PMID:14681479
- Smpd4: (TS22, RNA in situ) PMID:14681479
- Sms: (TS23, RNA in situ) PMID:21267068; (TS22, RNA in situ) PMID:14681479
- Smtnl2: (TS28, RT-PCR) PMID:31202927
- Smu1: (TS20, RNA in situ)
- Smurf1: (TS28, knock-in reporter) PMID:24194600
- Smurf2: (TS24, western) PMID:23537899; (TS22, RT-PCR) PMID:23537899; 3 more
- Smyd1: (TS28, RT-PCR) PMID:20305823
- Smyd2: (TS28, RT-PCR) PMID:20305823; (TS28, northern) PMID:16805913
- Smyd3 (SET and MYND domain containing 3): (TS28, northern) PMID:16805913
- Smyd5: (TS28, RT-PCR) PMID:20305823
- Snai1: (TS28, northern) PMID:1483390; (TS19, RT-PCR) PMID:19998061; 3 more
- Snai2: (TS19, RT-PCR) PMID:19998061; (TS23, RNA in situ); 7 more
- Snap25: (TS27, western) PMID:37113766
- Snap47: (TS28, western) PMID:16621800; (TS28, northern) PMID:16621800
- Snap91: (TS26, RNA in situ)
- Snapc1: (TS28, knock-in reporter) PMID:24194600
- Snapin: (TS28, knock-in reporter) PMID:24194600
- Snca: (TS28, northern) PMID:9601701
- Sncaip: (TS23, RNA in situ)
- Sncg: (TS28, RT-PCR) PMID:18424589
- Sned1: (TS23, RNA in situ) PMID:21267068; (TS25, RNA in situ) PMID:15162516
- Snhg5: (TS24, RT-PCR) PMID:41507385; (TS27, RT-PCR) PMID:41507385; 1 more
- Snhg8: (TS22, RNA in situ) PMID:14681479
- Snrk (SNF related kinase): (TS28, RT-PCR) PMID:12234663
- Snrnp200: (TS28, knock-in reporter) PMID:24194600
- Snrnp40: (TS23, RNA in situ) PMID:21267068
- Snrnp70: (TS23, RT-PCR) PMID:21283520; (TS20, RNA in situ); 1 more
- Snrpa1: (TS26, RNA in situ); (TS28, northern) PMID:12036604; 1 more
- Snw1: (TS22, RNA in situ) PMID:14681479; (TS23, RNA in situ) PMID:21267068
- Snx15: (TS28, RT-PCR) PMID:26115702; (TS28, knock-in reporter) PMID:24194600; 1 more
- Snx18 (sorting nexin 18): (TS23, RNA in situ) PMID:21267068; (TS28, knock-in reporter) PMID:24194600

Identifier: EMAPA:17373
Parent terms: is a organ; part of urinary system
Child terms with annotated genes: metanephric mesenchyme (1186); primitive collecting duct (1344); renal pelvis (372); renal cortex (2616); nephrogenic interstitium (152); early nephron (1143); renal calyx (293); renal capsule (71); renal medulla (803); cap mesenchyme (1049); pretubular aggregate (84); renal vesicle (193); comma-shaped body (168); ureteric trunk (1131); nephrogenic zone (1502); s-shaped body (370); capillary loop renal corpuscle (172); renal tubule (779); developing vasculature of metanephros (23); collecting duct (1425); stage IV immature nephron (847); mature nephron (862); renal interstitium (1299); renal capillary (44); renal small blood vessel (97); metanephros epithelium (205); metanephros glomerular epithelium (2); nephron (1231); renal corpuscle (32); metanephros parietal epithelium (45); metanephros visceral epithelium (140); mesenchyme of metanephros (269); renal lymphatic (6)
